PhosphoSitePlus Phosphosite-Disease Associations
Organism: Homo sapiens
Source: Harmonizome
Disease-phosphosite associations curated from literature

Kaposi's sarcoma: AKT1, NPM1, PTEN, RPS6
  A connective tissue cancer that derives_from lymphatic endothelium, and derives_from spindle cells, results_in_formation_of vascular channels that fill with blood cells, has_material_basis_in Human herpesvirus 8 (HHV8). (Human Disease Ontology, DOID_8632)
acute lymphocytic leukemia; acute myelogenous leukemia; chronic myelogenous leukemia: STAT5A
tuberous sclerosis: MAPK1, MAPK3, RPS6, TSC2
  OMIM mapping confirmed by DO. [LS]. (Human Disease Ontology, DOID_13515)
sickle-cell anaemia: EPB41, SPTA1
chronic myelogenous leukemia: BCR, NBN, RB1
  A myeloid leukemia that is characterized by over production of white blood cells. (Human Disease Ontology, DOID_8552)
Alzheimer's disease; FTLD: MAPT
AIDS-related lymphoma; B cell lymphoma; Burkitt's lymphoma: MYC
Alzheimer's disease; ALS: MAPT
breast ductal carcinoma: CASP8, EEF1A1
  A breast carcinoma that derives_from the lining of milk ducts. (Human Disease Ontology, DOID_3007)
papillary thyroid carcinoma; follicular thyroid carcinoma; anaplastic thyroid carcinoma: AKT1, CDKN1B
obesity, hyperphagic: LIPE, NTRK2
breast cancer; colorectal cancer: CAV1
  disease cluster belonging to disease group cancer (Genetic Association Database)
non-small cell large cell lung carcinoma; non-small cell squamous cell lung carcinoma: EGFR
pulmonary emphysema: MAPK1, MAPK3
acute lymphocytic leukemia; chronic myelogenous leukemia; leukemia: MYC
urethral cancer; brain cancer; colorectal cancer: AKT1, PHF20
mantle cell lymphoma: MDM2
  A B-cell lymphocytic neoplasm due to CD5 positive antigen-naive pregerminal center B-cell within the mantle zone that surrounds normal germinal center follicles. (Human Disease Ontology, DOID_0050746)
Wilm's tumor: CTNNB1, STAT1
X-linked hypophosphatemia: SPP1
  A metal metabolism disorder that results from the inactivation of hormone-like substances (phosphatonins) that promote phosphate excretion which has_material_basis_in a X-linked mutation in the PHEX gene. (Human Disease Ontology, DOID_0050445)
acute lymphocytic leukemia; acute myelogenous leukemia; B cell lymphoma: STAT5B
Alzheimer's disease; schizophrenia: STMN1
  disease cluster belonging to disease group neurological (Genetic Association Database)
Fetal growth restriction: IGFBP1
testicular cancer: ATM, H2AX
  A male reproductive system cancer that is located_in the testicles. (Human Disease Ontology, DOID_2998)
medullary thyroid carcinoma: MAPK1, MAPK3, RET, STAT3
  A follicular thyroid carcinoma that has_material_basis_in parafollicular cells. (Human Disease Ontology, DOID_3973)
B cell lymphoma: RAG2
  A non-Hodgkin lymphoma that has_material_basis_in B cells. (Human Disease Ontology, DOID_707)
sporadic inclusion-body myositis: GSK3B
  disease cluster belonging to disease group unknown (Genetic Association Database)
AIDS-related lymphoma: MYC
ventricular tachycardia: KCNH2
Burkitt's lymphoma: MYC
  A mature B-cell neoplasm of B-cells found in the germinal center. (Human Disease Ontology, DOID_8584)
rheumatoid arthritis: FOXP3, NCF1
  An arthritis that is an autoimmune disease which attacks healthy cells and tissue located_in joint. (Human Disease Ontology, DOID_7148)
